Term: ICD10:G560
Species: Homo sapiens
Database: DISEASES (Jensen lab), knowledge channel; confidence from 1 to 5

Genes annotated directly: confidence 5, MedlinePlus (8):
SH3TC2, COL11A1, GSTM1, BGN, COL1A1, COL5A1, TTR, IL6R
